dendrite self-avoidance
Caenorhabditis elegans, Gene Ontology annotations

The process in which dendrites recognize and avoid contact with sister dendrites from the same cell.

Identifier: GO:0070593
Synonyms: dendrite repulsion
Parent terms: is a neuron recognition
Aspect: biological process
Evidence codes: IBA biological aspect of ancestor; IGI genetic interaction; IMP mutant phenotype

Genes annotated directly (3):
- mnr-1 (Menorin): involved in, IGI with kpc-1 PMID:25232734; IMP PMID:25232734
- dma-1 (LRRCT domain-containing protein): involved in, IGI with kpc-1 PMID:26974341; IMP PMID:26974341
- kpc-1 (Furin-like protease kpc-1): involved in, IGI with mnr-1, sax-7 PMID:25232734; IMP PMID:25232734; IGI with dma-1 PMID:26974341; IMP PMID:26974341

Genes annotated directly: involved in, IBA (6):
- ncam-1 (NCAM (neural cell adhesion molecule) homolog)
- rig-3 (Neuronal immunoglobulin domain-containing protein rig-3)
- rig-6 (Contactin rig-6)
- zig-1 (Zwei Ig domain protein zig-1)
- zig-11 (Ig-like domain-containing protein)
- zig-3 (Zwei Ig domain protein zig-3)
